Compound: ORMELOXIFENE
Species: Homo sapiens
Database: Probes & Drugs

Targets (20):
- HTT (huntingtin): biochemical pActivity 4.45
- PTGS1 (prostaglandin-endoperoxide synthase 1): biochemical pActivity 5.43
- FFP: biochemical pActivity 4.3
- OPRM1 (opioid receptor mu 1): biochemical pActivity 4.95
- PGR (progesterone receptor): biochemical pActivity 5.45
- SLC6A2 (solute carrier family 6 member 2): biochemical pActivity 5.31
- SLC6A3 (solute carrier family 6 member 3): biochemical pActivity 5.52
- TBXA2R (thromboxane A2 receptor): cellular pActivity 4.92
- KCNH2 (potassium voltage-gated channel subfamily H member 2): biochemical pActivity 5.57
- ESR1 (estrogen receptor 1): biochemical pActivity 5.89
- DRD1 (dopamine receptor D1): biochemical pActivity 5.16
- DRD3 (dopamine receptor D3): biochemical pActivity 6.69
- HRH3 (histamine receptor H3): biochemical pActivity 6.11
- ADORA3 (adenosine A3 receptor): biochemical pActivity 5.44
- CHRM1 (cholinergic receptor muscarinic 1): cellular pActivity 4.98
- SLC6A4 (solute carrier family 6 member 4): biochemical pActivity 4.88
- CHRM2 (cholinergic receptor muscarinic 2): biochemical pActivity 5.04
- HTR1A (5-hydroxytryptamine receptor 1A): biochemical pActivity 5.0
- ADRA1A (adrenoceptor alpha 1A): cellular pActivity 4.87
- ADRA2A (adrenoceptor alpha 2A): biochemical pActivity 4.97
